# PMC9650879-12957 2022 2823 MOESM5 ESM.xlsx-Sheet1-Table S5 Pearson Correlation Analysis Between ZNF71 And Its Putative Target Genes Which Relates To Tight Junction ZNF71

Organism: Homo sapiens
Source: Enrichr library Rummagene transcription factors
Set type: gene sets mined from supplementary tables of open-access papers
Resource: https://rummagene.com/

Genes (16):
- JAM3 (junctional adhesion molecule 3)
- NHERF1 (NHERF family PDZ scaffold protein 1)
- JAM2 (junctional adhesion molecule 2)
- CLDN4 (claudin 4)
- PRKACB (protein kinase cAMP-activated catalytic subunit beta)
- MARVELD2 (MARVEL domain containing 2)
- CRB3 (crumbs cell polarity complex component 3)
- PARD6B (par-6 family cell polarity regulator beta)
- MYH14 (myosin heavy chain 14)
- PPP2R1A (protein phosphatase 2 scaffold subunit Aalpha)
- DLG3 (discs large MAGUK scaffold protein 3)
- OCLN (occludin)
- WHAMM (WASP homolog associated with actin, golgi membranes and microtubules)
- PPP2R2A (protein phosphatase 2 regulatory subunit Balpha)
- CLDN11 (claudin 11)
- TJP3 (tight junction protein 3)

Study: PMC9650879
